Organism: Caenorhabditis elegans
Source: Gene Ontology annotations
Aspect: molecular function
Evidence codes: IDA direct assay

Genes annotated directly (1):
- ndx-4 (Bis(5'-nucleosyl)-tetraphosphatase): enables, IDA PMID:12370170

GO term: 5-phosphoribosyl 1-pyrophosphate pyrophosphatase activity
Catalysis of the reaction: 5-phospho-alpha-D-ribose 1-diphosphate + H2O = ribose 1,5 bisphosphate + phosphate + H+.
Identifier: GO:0043135
Synonyms: PRPP pyrophosphatase activity
Parent terms: is a pyrophosphatase activity
